regulation of wound healing
Bos taurus, Gene Ontology annotations

Any process that modulates the rate, frequency, or extent of the series of events that restore integrity to a damaged tissue, following an injury.

Identifier: GO:0061041
Parent terms: is a regulation of response to wounding
Regulates: regulates wound healing
Child terms with annotated genes: regulation of blood coagulation (43); regulation of vascular wound healing (4); negative regulation of wound healing (39); positive regulation of wound healing (39); regulation of wound healing, spreading of epidermal cells (5)
Aspect: biological process
Evidence codes: IBA biological aspect of ancestor; IEA electronic annotation; ISS sequence or structural similarity

Genes annotated directly (4):
- VIL1 (villin 1): involved in, ISS
- TNFRSF12A (TNF receptor superfamily member 12A): involved in, IEA
- SRSF6 (serine and arginine rich splicing factor 6): involved in, IEA; ISS
- CADM4 (cell adhesion molecule 4): involved in, IBA; IEA

Further genes annotated to more specific terms (80):
A0A3Q1MBI9, A0AAF6ZA83, ABHD17A, ACTG1, ADAMTS18, ADRA2A, AJAP1, ALOX12, ALOX5, ANXA1, APOE, APOH, ARFGEF1, CCN4, CD109, CD9, CLDN1, CLDN3, CLDN4, CLEC7A, CPB2, DMTN, DSC2, DUOX1, EMILIN2,
ENPP4, EPHB2, EPPK1, F11, F12, F2, F2R, F2RL1, FERMT1, FGA, FGF2, FGG, FIGNL2, FOXA2, FOXC2, GP1BA, HBEGF, HPSE, HRAS, HRG, INSL3, KANK1, KLKB1, KNG1, MMRN1,
MTOR, MYLK, NFE2L2, OPN5, P00974, PDGFA, PHLDB2, PLAU, PLG, PRDX2, PRKCD, PRKCE, PRKG1, PROC, RREB1, SERPINB10, SERPINC1, SERPINE1, SERPINE2, SERPINF2, SH2B3, SMAD3, SMOC2, ST3GAL4, TFPI,
THBS1, TMEM97, TMSB4, TMX1, WNT4
